Organism: Rattus norvegicus
Source: Gene Ontology annotations
Aspect: biological process
Evidence codes: IEP expression pattern; ISO sequence orthology

Genes annotated directly (2):
- Cacna1s (calcium voltage-gated channel subunit alpha1 S): acts upstream of or within, ISO
- Nfatc1 (nuclear factor of activated T-cells 1): involved in, IEP PMID:24284598

Further genes annotated to more specific terms (16):
- Cflar (CASP8 and FADD-like apoptosis regulator)
- Trim63 (tripartite motif containing 63)
- Mstn (myostatin)
- Myod1 (myogenic differentiation 1)
- Myoz2 (myozenin 2)
- Acta1
- Asb2 (ankyrin repeat and SOCS box-containing 2)
- Myoz1 (myozenin 1)
- Cast (calpastatin)
- Actn3 (actinin alpha 3)
- Ar (androgen receptor)
- Myog (myogenin)
- Myoc (myocilin)
- Il15 (interleukin 15)
- Ppargc1a (PPARG coactivator 1 alpha)
- Rps6kb1 (ribosomal protein S6 kinase B1)

GO term: skeletal muscle adaptation
Any process in which skeletal muscles change their phenotypic profiles in response to altered functional demands and a variety of signals.
Identifier: GO:0043501
Parent terms: is a striated muscle adaptation
Child terms with annotated genes: skeletal muscle atrophy (11); skeletal muscle hypertrophy (2); skeletal muscle fiber adaptation (4)
